Organism: Homo sapiens
Source: miEAA, NPInter mature

microRNAs (10):
- hsa-miR-103a-2-5p
- hsa-miR-15b-5p
- hsa-miR-16-1-3p
- hsa-miR-195-3p
- hsa-miR-199a-5p
- hsa-miR-199b-5p
- hsa-miR-3129-5p
- hsa-miR-424-5p
- hsa-miR-497-3p
- hsa-miR-503-3p

microRNA set: PARP16
